Organism: Mus musculus
Source: MSigDB 2026.2.Mm, Mammalian Phenotype Ontology

Members (6):
- Hnmt (histamine N-methyltransferase)
- Kit (Kit proto-oncogene receptor tyrosine kinase)
- Mmp9 (matrix metallopeptidase 9)
- Prss57 (serine protease 57)
- Rab44 (RAB44, member RAS oncogene family)
- Rabgef1 (RAB guanine nucleotide exchange factor (GEF) 1)

Gene list: MP_ABNORMAL_HISTAMINE_LEVEL
anomaly in the amount of histamine, an amine derived from the decarboxylation of histidine that is involved in local immune responses, in regulating physiological function in the gut, and that acts as a neurotransmitter for the brain, spinal cord, and uterus; histamine is involved in the inflammatory response and has a central role as a mediator of itching
Exact source: MP:0030754
